Gene set: FARSA-AS1
Species: Homo sapiens
Database: Enrichr library lncHUB lncRNA Co-Expression
Set type: genes whose expression correlates most with the named gene across public RNA-seq samples
Resource: https://amp.pharm.mssm.edu/lnchub/

Genes (100):
RAVER1 PARS2 MRPL4 PIMREG SENP3 CYC1 MON1A MARS2 SCN5A PKNOX1 ZNF771 ZNF628 RAD23A MAMLD1 TWNK BOC UBA2 ARMC6 GRWD1 DUS3L PKN1 CTCFL CCNE1 ZNF324B TMEM201
SERTM1 F8A2 C19orf12 ZNF598 ZNF526 DCAF15 SAMD1 BOP1 CC2D1A PSAT1 RFX1 BRD4 ABCD1 DHX37 FBXO43 CENPL DPH2 WDR4 INCENP BCORL1 CTU1 HS3ST3A1 RITA1 TIGD5 ZSWIM4
INTS5 HASPIN HACL2 GMPR VARS1 MYBBP1A FNDC8 PPAN-P2RY11 PRR7 STX10 PUF60 ADGRL1 ZSCAN22 RBM14 PLK1 TRIM65 KHSRP NDOR1 SYDE1 RNASEH2A WIZ ZC3H3 CCDC86 EEFSEC FARSA
ZNF777 ADRA2B TRIM47 ATAD3A SCGB2B2 DDX39A ROR1 ZNF574 MRI1 WRAP53 GPS2 PTPN23 ZNF696 TONSL PPAN CIZ1 RFT1 ZNF302 ZBTB9 HYAL3 ASF1B RELA SAGE1 TECR ZBTB45
